Organism: Homo sapiens
Source: ChEA3 tissue library, fibroblast
Content: genes co-expressed with the factor in samples of this tissue

Co-expressed genes (300):
GPR35, CELF4, ABC7-42418200C9.1, SLC25A48, DAW1, ZNF333, MTHFD2P1, ELAVL3, RHD, DPP6, PGBD4, ZNF578, GCM1, MPZL3, ALG14, SCUBE1, FGF8, GPLD1, CD3G, SENP2, MON1B, EFR3B, AC083899.1, PTGIR, OPRK1,
USF1, C16orf54, ZNF66, HMGN1P14, CELF5, PPIL6, RPS3AP46, SULT1A1, LRRC37A, CFAP157, CNR2, H2BC26, ZNF652, GPR85, FOXB1, LMO3, ITGAX, MSX1, FBXO48, PCDHB1, CDKL1, VAMP2, PCDH17, MS4A2, EMX2,
ZSWIM1, ANKRD13D, MDGA2, DNASE1, SERAC1, FGF18, CTD-2062F14.2, RP11-43P5.1, TRIM72, BCDIN3D, ZNF268, FMR1, RP11-473P24.2, RP5-994D16.11, TIMM50, MIA2, RND1, NIFKP4, PAX5, RP11-113I24.1, HIF3A, SFI1, DCUN1D3, MIR9-1HG, GPATCH2,
RP11-93O17.2, EMP2, HAUS5, CNKSR2, CTD-2369P2.10, CCNDBP1, ZNF688, SUZ12P1, RP11-628J14.1, HNF1B, EYA1, PPIAL4G, NOVA1, ATP8A2, PPM1N, NEUROD1, CCNC, ANKS1B, GRM3, SLC26A4, AMER3, ICA1L, LILRA5, RPGRIP1, RP11-354K4.1,
TRIM41, GDPGP1, MAPKBP1, SYT14, PPARA, AC073055.2, TCEANC, SRGAP2B, KXD1, PCDH9, ERCC4, TOX4, RP11-503N18.5, WNT3, LTB4R, PPIE, FBXL17, KCNMB1, KIAA1210, TNIP3, RSRC1, RPS6KA6, ZNF414, SIX3, KCNJ3,
SHOX, CD47, AFMID, MYOG, LLNLF-187D8.1, SLITRK4, CHST5, RAB12, PAK3, FAM110D, CACNG2, RP11-451G4.2, PDGFA, NOS1AP, TIAL1, SLC16A10, CCR4, STK31, ADRB1, AC254952.1, HNRNPA1P54, MARVELD3, RNASEH2B, ZNF285, U2AF1L4,
ACSF3, RUNX3, LGI1, HINT3, ELAPOR1, SIAE, STRIP2, FKBP9P1, POU2F3, CCDC170, SRCIN1, AC004386.4, ADNP, ADAMTS18, AC091493.1, SAMD12, ATP7A, TRIM38, MIGA1, ARID3A, PCDHGB6, NFATC3, NMD3, RP11-350G24.2, ZNF284,
CAMK2B, AHDC1, PDE11A, AC008686.1, AC002429.5, TMEM41A, DOK2, ZNF26, MYH7B, RREB1, TIPE1, ZNF397, DAAM1, BPNT1, EMCN, CICP27, AP1M1, PAX6, GSTO2, KIF3B, TNFRSF13C, XKR4, HOOK2, NPFFR1, ZBTB25,
SPATA4, GNPTAB, ZNF70, NUGGC, ZNF320, METTL16, SCLY, C6orf132, FUT2, ADH6, IL1RAPL1, SYT12, MAS1, FAR2P1, RAD51C, LANCL3, ZNF100, KLLN, LYPD4, KCNJ15, C10orf67, KB-1980E6.2, UBTFL9, FGF12, GRIN2A,
TTC7B, SLC24A4, GRIA4, DLX6, ADPRHL1, BCL10, SHISA9, SDC3, BTN3A2, BTBD7P1, PER2, PIGX, SLC29A4, TBR1, STARD9, FAM76A, CTSLP2, TLCD2, CCL16, ANKS4B, ZNF527, ST8SIA1, ASGR1, DNAL1, KLF2P4,
SP110, PCNX2, TRPM4, FAM110B, DR1, ZNF891, CRB1, TMPRSS11B, FAM184B, RP4-569D19.5, ZDHHC15, ERBB3, RP5-928E24.4, PEAK3, SPATA17, RIPPLY3, TNFRSF25, BTBD9, LRRC4C, MTND4P31, ERBB4, RAD52, KLHL30, RND2, DCP1A,
KAT8, MARVELD2, MAFF, MS4A10, PRCP, CACNA1E, GPR157, RAD54L2, TTI2, EFCAB12, BLTP3A, PSD4, ETV3, DNAJB5P1, RP11-38O23.4, AC009299.4, CADPS, HLA-DQA1, LIPH, CD226, KCNMB4, AL513523.1, AL513523.2, CES3, CACNA1A

Transcription factor: CPEB1 (cytoplasmic polyadenylation element binding protein 1)
